Organism: Gallus gallus
Source: miEAA, KEGG mature

microRNAs (2):
- gga-miR-130a-3p
- gga-miR-16-5p

microRNA set: Insulin signaling pathway
